# cerebral malaria

Organism: Xenopus laevis
Source: Alliance of Genome Resources disease annotations
Evidence codes: IEA electronic annotation

A malaria that involves neurologic damage resulting from blockage of the blood vessels, caused due to the infection of the red blood cells by Plasmodium species.

Associated genes (2):
- ace2.L (angiotensin converting enzyme 2 L homeolog): implicated via orthology, IEA based on ACE2 (Hsa)
- ace2.S (angiotensin converting enzyme 2 S homeolog): implicated via orthology, IEA based on ACE2 (Hsa)

Identifier: DOID:14069
Synonyms: malarial encephalitis; Malaria Meningitis
Parent terms: is a malaria; is a Central Nervous System Protozoal Infections
